# homeostasis of number of cells

Organism: Homo sapiens
Source: Gene Ontology annotations
Aspect: biological process
Evidence codes: IEA electronic annotation

Any biological process involved in the maintenance of the steady-state number of cells within a population of cells.

Genes annotated directly (1):
- VPS54 (VPS54 subunit of GARP complex): involved in, IEA

Further genes annotated to more specific terms (169):
RPS24 BAP1 FAS ZBTB7A CEBPG ATP5IF1 HCLS1 UBAP2L TMEM63B RPS14 IKZF1 LPCAT3 ACIN1 RPS19 TUBA1A FADD JAK2 HSPA9 CX3CR1 TNFSF13 SOX9 PLEK2 KMT2E PACS1 MUC2
CDK5RAP3 WDR37 EPAS1 JAK3 AHSP SIT1 SLC25A40 MIR17HG SEPTIN4 BTK DOCK10 PLA2G2A GPR15LG PSMA4 NLRP6 PMAIP1 IL7R MPIG6B MEF2C GPR183 ANXA1 FOXP3 MIMS2 ZC3H8 NFKBIZ
CCN3 ZNHIT1 FTL UBA5 HBD EPO SPRR2A GATA1 NOD2 HBB MTHFD1 CASP3 TGFBR3 TAL1 HBM ID2 NOTCH1 PSMA1 TNFAIP3 DYRK3 DOCK11 ALAS2 PSMB9 TNFSF13B PTPN2
FLT3 DMTN HBE1 F2R FLVCR1 HBQ1 HSCB NCKAP1L SLC25A5 PSMB2 ZFPM1 PSMB1 FTH1 HBA1 LGALS2 HBZ LYN HCAR2 PSMA5 KLF1 HMGB1 KCNQ1 ABCB10 HBG2 MFHAS1
IL7 PPP2R1A CDIN1 SMIM1 LYAR IL6 PSMA3 PSMA6 NEMP1 KIT TNFSF14 HEATR3 SIVA1 PSMB3 TNFRSF13B RCOR1 HIPK2 LRRC19 LTBR PSMA7 SELENOW OCIAD2 PDE4B LTA PSMB11
XIAP AMPD3 SLC15A4 OCIAD1 ST6GALNAC1 LTB GLRX5 VEGFA MED1 PSMB8 HBG1 MYB IL2RG RIPK3 FOXN1 PRDX5 INHBA GAPT PSMB10 RACGAP1 SH2B3 INHA CAMLG UFL1 XKR8
PLA2G10 NOS3 HMOX1 PSMB4 SLC25A38 TSPO2 SLC1A5 TRAF3IP2 NCOA4 PPP2CA NAPEPLD SOD1 PSMA2 MPL RPS17 AKT1 CARD9 G6PD AIM2

Identifier: GO:0048872
Synonyms: cell population homeostasis; homeostasis of cell number
Parent terms: is a multicellular organismal-level homeostasis
Child terms with annotated genes: leukocyte homeostasis (66); myeloid cell homeostasis (90); intestinal stem cell homeostasis (6); homeostasis of number of cells within a tissue (8); host-mediated modulation of intestinal microbiota composition (9); hematopoietic stem cell homeostasis (7)
